Gene list: ZNF236 human tf ARCHS4 coexpression
Species: Homo sapiens
Database: Enrichr library ARCHS4 TFs Coexp
Set type: genes whose expression correlates most with the named gene across public RNA-seq samples
Resource: http://amp.pharm.mssm.edu/archs4

Genes (299):
ADAM32 ADAM6 ADAMTS17 ADAMTSL3 AFF1 AGO4 AHCTF1 AKAP11 AKAP13 AKAP9 ALMS1 ANKIB1 ANKRD12 ANKRD17 ANKRD36BP2 ANKRD44 AP000769.1 APLF ARAP2 ARFGEF1 ARHGAP26 ARHGAP32 ARHGAP35 ARID1A ARID1B
ARL5A ASH1L ASTN2 ASXL2 ATAD2B ATG2B ATM ATP9B ATXN1 ATXN7 B4GALNT2 BAZ2B BDP1 BIRC6 BLOC1S6 BLTP1 BOD1L1 BORCS8 BPTF BRPF1 BRPF3 BRWD1 BRWD3 C1orf146 C9orf72
CBL CCDC197 CCNT1 CDK12 CDK13 CDK5RAP2 CEP164 CEP192 CEP290 CEP295 CEP350 CEP85L CFAP54 CFAP61 CFLAR CHD1 CHD2 CHD8 CLEC16A CLIP1 CLPB CREBBP CYLD DDHD1 DDX17
DENND4C DGKE DHX57 DICER1 DIDO1 DMXL1 DMXL2 DNAH1 DNAJC13 DNM1P47 DST DYNC2H1 DYRK1A EIF4G3 ELK4 EP300 ERBIN ERC1 FAM13B FAM153A FAM228B FAM241A FGD4 FNBP4 FRK
FRYL GARRE1 GIGYF2 GOLGA4 GOLGB1 GON4L GPATCH2L GPATCH8 GRK3 HAPSTR1 HECTD1 HECTD4 HELB HELZ HERC1 HIPK1 HIVEP1 HIVEP2 HUWE1 IKZF1 INTU KAT6A KDM7A KIAA1328 KMT2A
KMT2C KMT2D LATS1 LEF1 LNPEP LPP LRBA LRRC37A2 LRRC37A3 LRRC37A4P LYST MACF1 MAP3K1 MBD5 MBNL1 MDM4 MED13 MED13L MGA MIPOL1 MKLN1 MON2 MTRNR2L1 MTRNR2L11 MYCBP2
MYO9A NCOA2 NCOA6 NFAT5 NFATC3 NIPBL NONOP2 NOPCHAP1 NPIPB5 NR2C2 NUFIP2 OGT OTUD4 PCF11 PCLO PCNT PCNX1 PDPK2P PDZD8 PHF3 PIKFYVE PLCG2 PNPLA7 POLR1HASP POTEC
PPIP5K2 PPM1A PPP4R3A PRDM2 PRKDC PRR14L PRRC2C PRRG1 PSME4 PTAR1 RALGAPA1 RALGAPB RANBP2 RBM15 RBM33 RCOR3 RERE REV3L RGPD6 RGPD8 RICTOR RLIM RNF125 RNF169 RNF217
RNF38 ROCK1 RORA RP11-124L9.2 RP11-141C7.3 RP11-213G2.3 RP11-274B21.1 RP11-437B10.1 RP11-578O24.2 RP11-60E8.4 RP11-686D22.10 RP11-758N13.3 RPAP2 RPRD2 RREB1 RTTN SCAF11 SCAF8 SETD1B SETD2 SETX SFMBT1 SFSWAP SFT2D2 SIAH1
SLC1A6 SLFN12L SMARCA2 SMCHD1 SMG1 SMG1P1 SMG1P5 SOX3 SPATA31G1 SPEN SPG11 SRRM2 STARD9 STRN SYNE1 SYNE2 SZT2 TAB2 TAOK1 TCF20 TCP11L2 TIGD1 TLK2 TMEM14EP TNRC6B
TRAPPC10 TRAV24 TRIP11 TRIP12 TRRAP TTLL5 TUT4 TUT7 UBN2 UBR4 UBR5 USF3 USP25 USP3 USP32P3 USP33 USP34 USP37 USP7 UTRN UVSSA VPS13A VPS13B VPS13C VPS13D
WAPL WDFY3 WDR26 WNK1 YEATS2 YLPM1 YPEL2 ZBED6 ZBTB21 ZBTB34 ZBTB37 ZBTB40 ZBTB43 ZFC3H1 ZNF335 ZNF37BP ZNF407 ZNF460 ZNF605 ZNF609 ZNF619 ZNF736 ZNF808 ZZEF1
